GO term: homophilic cell-cell adhesion
Species: Homo sapiens
Database: Gene Ontology annotations
Description: The attachment of an adhesion molecule in one cell to an identical molecule in an adjacent cell.
Identifier: GO:0007156
Parent terms: is a cell-cell adhesion
Aspect: biological process
Evidence codes: IBA biological aspect of ancestor; IDA direct assay; IEA electronic annotation; IMP mutant phenotype; ISS sequence or structural similarity; NAS non-traceable author statement; TAS traceable author statement

Genes annotated directly (39):
- ROBO1 (roundabout guidance receptor 1): involved in, IDA PMID:12504588; IEA
- CDH1 (cadherin 1): involved in, NAS PMID:16338932; NAS PMID:8033105; IEA
- CDH5 (cadherin 5): involved in, TAS PMID:9219219; IEA
- KIRREL3 (kirre like nephrin family adhesion molecule 3): involved in, ISS
- PTPRT (protein tyrosine phosphatase receptor type T): involved in, IDA PMID:18644975; IEA
- DSCAM (DS cell adhesion molecule): involved in, ISS; IBA
- SDK1 (sidekick cell adhesion molecule 1): involved in, ISS; IBA
- ITGB1 (integrin subunit beta 1): involved in, TAS PMID:10201960
- CLSTN1 (calsyntenin 1): involved in, IEA; IBA
- CD84 (CD84 molecule): involved in, TAS PMID:7797269
- CEACAM1 (CEA cell adhesion molecule 1): involved in, NAS PMID:15687237; ISS
- CADM3 (cell adhesion molecule 3): involved in, IBA; IEA; ISS PMID:12826663
- ICAM5 (intercellular adhesion molecule 5): involved in, IDA (occurs in cell projection; occurs in uropod membrane) PMID:10893271
- DSCAML1 (DS cell adhesion molecule like 1): involved in, IDA PMID:11453658; IBA
- AMIGO1 (adhesion molecule with Ig like domain 1): involved in, IEA; ISS PMID:12629050
- PLXNB2 (plexin B2): involved in, IDA PMID:16122393
- CLSTN2 (calsyntenin 2): involved in, IEA; IBA
- SDK2 (sidekick cell adhesion molecule 2): involved in, ISS; IBA; IEA
- TRO (trophinin): involved in, TAS PMID:7758945
- CLSTN3 (calsyntenin 3): involved in, IEA; IBA
- AMIGO2 (adhesion molecule with Ig like domain 2): involved in, ISS PMID:12629050
- TENM3 (teneurin transmembrane protein 3): involved in, ISS
- PECAM1 (platelet and endothelial cell adhesion molecule 1): involved in, IMP PMID:27958302
- NECTIN1 (nectin cell adhesion molecule 1): involved in, IDA PMID:21325282; ISS; IBA; IEA
- DSG2 (desmoglein 2): involved in, IDA PMID:17559062; IEA
- PLXNB3 (plexin B3): involved in, IDA PMID:16122393
- IGSF11 (immunoglobulin superfamily member 11): involved in, IMP PMID:15795899
- PTPRM (protein tyrosine phosphatase receptor type M): involved in, IDA PMID:8393854; IEA
- ROBO2 (roundabout guidance receptor 2): involved in, IDA PMID:12504588; IEA
- NPTN (neuroplastin): involved in, ISS; IBA
- CEACAM5 (CEA cell adhesion molecule 5): involved in, IMP PMID:2803308; IBA
- NECTIN3 (nectin cell adhesion molecule 3): involved in, ISS; IBA; IEA
- NECTIN2 (nectin cell adhesion molecule 2): involved in, IDA PMID:9845526; IBA; IEA
- CADM1 (cell adhesion molecule 1): involved in, IBA; IEA; ISS PMID:12826663
- ROBO3 (roundabout guidance receptor 3): involved in, IBA; IEA
- CEACAM6 (CEA cell adhesion molecule 6): involved in, IMP PMID:11590190; IMP PMID:2803308; IBA
- CDH13 (cadherin 13): involved in, IDA PMID:10601632; IEA
- MPZL2 (myelin protein zero like 2): involved in, TAS PMID:9585423
- PKD1 (polycystin 1, transient receptor potential channel interacting): involved in, TAS PMID:10861291

Genes annotated directly: involved in, IBA (29):
- BSG (basigin (Ok blood group))
- CADM2 (cell adhesion molecule 2)
- CADM4 (cell adhesion molecule 4)
- CEACAM18 (CEA cell adhesion molecule 18)
- CEACAM19 (CEA cell adhesion molecule 19)
- CEACAM8 (CEA cell adhesion molecule 8)
- CNTN2 (contactin 2)
- CNTN4 (contactin 4)
- CNTN6 (contactin 6)
- EMB (embigin)
- ESAM (endothelial cell adhesion molecule)
- HMCN1 (hemicentin 1)
- HMCN2 (hemicentin 2)
- IGSF23 (immunoglobulin superfamily member 23)
- IGSF9 (immunoglobulin superfamily member 9)
- L1CAM (L1 cell adhesion molecule)
- MYOT (myotilin)
- MYPN (myopalladin)
- NECTIN4 (nectin cell adhesion molecule 4)
- NEXN (nexilin F-actin binding protein)
- PALLD (palladin, cytoskeletal associated protein)
- POSTN (periostin)
- PSG11 (pregnancy specific beta-1-glycoprotein 11)
- PSG2 (pregnancy specific beta-1-glycoprotein 2)
- PSG5 (pregnancy specific beta-1-glycoprotein 5)
- PTK7 (protein tyrosine kinase 7 (inactive))
- PVR (PVR cell adhesion molecule)
- ROBO4 (roundabout guidance receptor 4)
- TGFBI (transforming growth factor beta induced)

Genes annotated directly: involved in, IEA (103):
- CDH10 (cadherin 10)
- CDH11 (cadherin 11)
- CDH12 (cadherin 12)
- CDH15 (cadherin 15)
- CDH16 (cadherin 16)
- CDH18 (cadherin 18)
- CDH19 (cadherin 19)
- CDH2 (cadherin 2)
- CDH20 (cadherin 20)
- CDH22 (cadherin 22)
- CDH23 (cadherin related 23)
- CDH24 (cadherin 24)
- CDH26 (cadherin 26)
- CDH3 (cadherin 3)
- CDH4 (cadherin 4)
- CDH6 (cadherin 6)
- CDH7 (cadherin 7)
- CDH8 (cadherin 8)
- CDH9 (cadherin 9)
- CDHR1 (cadherin related family member 1)
- CDHR2 (cadherin related family member 2)
- CDHR3 (cadherin related family member 3)
- CDHR4 (cadherin related family member 4)
- CDHR5 (cadherin related family member 5)
- CELSR1 (cadherin EGF LAG seven-pass G-type receptor 1)
- CELSR3 (cadherin EGF LAG seven-pass G-type receptor 3)
- DCHS1 (dachsous cadherin-related 1)
- DCHS2 (dachsous cadherin-related 2)
- DSC1 (desmocollin 1)
- DSC2 (desmocollin 2)
- DSC3 (desmocollin 3)
- DSG1 (desmoglein 1)
- DSG3 (desmoglein 3)
- DSG4 (desmoglein 4)
- FAT1 (FAT atypical cadherin 1)
- FAT3 (FAT atypical cadherin 3)
- FAT4 (FAT atypical cadherin 4)
- PCDH1 (protocadherin 1)
- PCDH10 (protocadherin 10)
- PCDH11X (protocadherin 11 X-linked)
- PCDH11Y (protocadherin 11 Y-linked)
- PCDH12 (protocadherin 12)
- PCDH15 (protocadherin related 15)
- PCDH17 (protocadherin 17)
- PCDH18 (protocadherin 18)
- PCDH19 (protocadherin 19)
- PCDH20 (protocadherin 20)
- PCDH7 (protocadherin 7)
- PCDH8 (protocadherin 8)
- PCDH9 (protocadherin 9)
- PCDHA1 (protocadherin alpha 1)
- PCDHA10 (protocadherin alpha 10)
- PCDHA11 (protocadherin alpha 11)
- PCDHA12 (protocadherin alpha 12)
- PCDHA13 (protocadherin alpha 13)
- PCDHA2 (protocadherin alpha 2)
- PCDHA3 (protocadherin alpha 3)
- PCDHA4 (protocadherin alpha 4)
- PCDHA5 (protocadherin alpha 5)
- PCDHA6 (protocadherin alpha 6)
- PCDHA8 (protocadherin alpha 8)
- PCDHA9 (protocadherin alpha 9)
- PCDHAC1 (protocadherin alpha subfamily C, 1)
- PCDHAC2 (protocadherin alpha subfamily C, 2)
- PCDHB1 (protocadherin beta 1)
- PCDHB10 (protocadherin beta 10)
- PCDHB11 (protocadherin beta 11)
- PCDHB12 (protocadherin beta 12)
- PCDHB13 (protocadherin beta 13)
- PCDHB14 (protocadherin beta 14)
- PCDHB15 (protocadherin beta 15)
- PCDHB16 (protocadherin beta 16)
- PCDHB18P (protocadherin beta 18 pseudogene)
- PCDHB2 (protocadherin beta 2)
- PCDHB3 (protocadherin beta 3)
- PCDHB4 (protocadherin beta 4)
- PCDHB5 (protocadherin beta 5)
- PCDHB7 (protocadherin beta 7)
- PCDHB8 (protocadherin beta 8)
- PCDHB9 (protocadherin beta 9)
- PCDHGA1 (protocadherin gamma subfamily A, 1)
- PCDHGA10 (protocadherin gamma subfamily A, 10)
- PCDHGA11 (protocadherin gamma subfamily A, 11)
- PCDHGA12 (protocadherin gamma subfamily A, 12)
- PCDHGA2 (protocadherin gamma subfamily A, 2)
- PCDHGA3 (protocadherin gamma subfamily A, 3)
- PCDHGA4 (protocadherin gamma subfamily A, 4)
- PCDHGA5 (protocadherin gamma subfamily A, 5)
- PCDHGA6 (protocadherin gamma subfamily A, 6)
- PCDHGA7 (protocadherin gamma subfamily A, 7)
- PCDHGA8 (protocadherin gamma subfamily A, 8)
- PCDHGA9 (protocadherin gamma subfamily A, 9)
- PCDHGB1 (protocadherin gamma subfamily B, 1)
- PCDHGB2 (protocadherin gamma subfamily B, 2)
- PCDHGB3 (protocadherin gamma subfamily B, 3)
- PCDHGB4 (protocadherin gamma subfamily B, 4)
- PCDHGB5 (protocadherin gamma subfamily B, 5)
- PCDHGB6 (protocadherin gamma subfamily B, 6)
- PCDHGB7 (protocadherin gamma subfamily B, 7)
- PCDHGC3 (protocadherin gamma subfamily C, 3)
- PCDHGC4 (protocadherin gamma subfamily C, 4)
- PCDHGC5 (protocadherin gamma subfamily C, 5)
- RET (ret proto-oncogene)

Genes annotated directly: involved in, IEA; ISS (5):
- CDH17 (cadherin 17)
- CELSR2 (cadherin EGF LAG seven-pass G-type receptor 2)
- FAT2 (FAT atypical cadherin 2)
- PCDHA7 (protocadherin alpha 7)
- PCDHB6 (protocadherin beta 6)
